# Natural killer cell, Bone marrow

Organism: Mus musculus
Source: CellMarker 2.0
Tissue: Bone marrow
Condition: normal

Marker genes (19):
- Adamts14 (ADAM metallopeptidase with thrombospondin type 1 motif 14): experiment (PMID 32470390)
- Ccl5 (C-C motif chemokine ligand 5): experiment (PMID 32859930); single-cell sequencing (PMID 26627738)
- Cebpa (CCAAT/enhancer binding protein alpha): single-cell sequencing (PMID 26627738)
- Etv6 (ets variant 6): single-cell sequencing (PMID 26627738)
- Foxp1 (forkhead box P1): single-cell sequencing (PMID 26627738)
- Itgax (integrin alpha X): experiment (PMID 27984734)
- Klra8 (killer cell lectin-like receptor, subfamily A, member 8): experiment (PMID 32470390)
- Klrb1 (killer cell lectin-like receptor subfamily B member 1): experiment (PMID 32470390)
- Klrb1a (killer cell lectin-like receptor subfamily B member 1A): experiment (PMID 32470390)
- Klrb1b (killer cell lectin-like receptor subfamily B member 1B): experiment (PMID 32470390)
- Klrb1c (killer cell lectin-like receptor subfamily B member 1C): reported as NK1.1; experiment (PMID 33264626)
- Klrd1 (killer cell lectin-like receptor, subfamily D, member 1): experiment (PMID 32470390)
- Mpo (myeloperoxidase): single-cell sequencing (PMID 26627738)
- Ncr1 (natural cytotoxicity triggering receptor 1): experiment (PMID 32470390)
- Ptger2 (prostaglandin E receptor 2 (subtype EP2)): experiment (PMID 33220234)
- Ptger4 (prostaglandin E receptor 4 (subtype EP4)): experiment (PMID 33220234)
- Spi1 (Spi-1 proto-oncogene): single-cell sequencing (PMID 26627738)
- Stat3 (signal transducer and activator of transcription 3): single-cell sequencing (PMID 26627738)
- Xcl1 (chemokine (C motif) ligand 1): experiment (PMID 32470390)

Cell Ontology: CL:0000623
Papers: Transcriptional Heterogeneity and Lineage Commitment in Myeloid Progenitors. Cell 2015 (PMID 26627738) | Dissecting Immune Circuits by Linking CRISPR-Pooled Screens with Single-Cell RNA-Seq. Cell 2016 (PMID 27984734) | Extensive Remodeling of the Immune Microenvironment in B-cell Acute Lymphoblastic Leukemia. Cancer cell 2020 (PMID 32470390) | A clustering-independent method for finding differentially expressed genes in single-cell transcriptome data. Nature communications 2020 (PMID 32859930) | Antagonistic Inflammatory Phenotypes Dictate Tumor Fate and Response to Immune Checkpoint Blockade. Immunity 2020 (PMID 33220234) | Multi-modal Single-Cell Analysis Reveals Brain Immune Landscape Plasticity during Aging and Gut Microbiota Dysbiosis. Cell reports 2020 (PMID 33264626)
